dicarboxylic acid biosynthetic process
Homo sapiens, Harmonizome dataset GO Biological Process Annotations 2023

The chemical reactions and pathways resulting in the formation of dicarboxylic acids, any organic acid containing two carboxyl (-COOH) groups. (Gene Ontology, GO_0043650)

Link: http://amigo.geneontology.org/amigo/term/GO_0043650
Set type: biological process
Association: gene-biological process associations from curated gene annotations
Measurement: association by literature curation

Genes (10):
- GLS (glutaminase)
- GLS2 (glutaminase 2)
- GLUD1 (glutamate dehydrogenase 1)
- GLUD2 (glutamate dehydrogenase 2)
- GOT1 (glutamic-oxaloacetic transaminase 1)
- GOT1L1 (glutamic-oxaloacetic transaminase 1 like 1)
- HAAO (3-hydroxyanthranilate 3,4-dioxygenase)
- KYNU (kynureninase)
- MTHFD1 (methylenetetrahydrofolate dehydrogenase, cyclohydrolase and formyltetrahydrofolate synthetase 1)
- MTHFD1L (methylenetetrahydrofolate dehydrogenase (NADP+ dependent) 1 like)
